# mesothoracic coxal bristle on hairy island

Organism: Drosophila melanogaster
Source: FlyBase phenotype annotations (phenotypic class, or the anatomical structure affected)

A relatively long bristle located on a small island of hairs (trichomes) in an otherwise bare region of cuticle on the ventral side of the mesothoracic coxa, adjacent to its joint with the trochanter.

Genes whose perturbation gives this phenotype (1):
- tsh (teashirt): tsh<md621> PMID:10842058

Identifier: FBbt:00004368
Synonyms: T2 BH-
Parent terms: is a microchaeta; is a mesothoracic leg mechanosensory bristle; part of mesothoracic coxa
